Organism: Homo sapiens
Source: Harmonizome dataset CORUM Protein Complexes
Set type: protein complex
Association: protein-protein complex associations from curated complexes
Measurement: association by literature curation

Genes (9):
BDP1, BRF1, GTF3A, GTF3C1, GTF3C2, GTF3C3, GTF3C4, GTF3C5, TBP

Set: 5S-DNA-TFIIIA-TFIIIC2-TFIIIB subcomplex
Link: http://mips.helmholtz-muenchen.de/genre/proj/corum/complexdetails.html?id=1114
